znf366
Danio rerio, FishEnrichr library GO Biological Process 2018

Set type: genes annotated to a Gene Ontology biological process

Genes (53):
osr1 cica si:ch211-177d9 bmp2a pparab relb si:dkey-10f23 sox8b phf12a sap30l zgc:122979 uhrf1 tcerg1a sox8a LOC100535468 gatad2b sars1 sox32 sox21b dnajb5 homezb brms1la si:ch211-232b12 foxo1b brms1lb
rela ccnd1 bmp2b osr2 phf12b recql5 dr1 foxo1a dnajb4 znf219 smad2 zfpm1 tcerg1b bmp4 hoxb3a hoxa2b pparaa hdac9b insm1b ppid insm1a nelfb sox21a homeza paxbp1
aurkb cnot1 cicb
